Organism: Drosophila melanogaster
Source: Alliance of Genome Resources curated wild-type expression

Genes expressed here (5):
- eve (even skipped): (embryonic stage 15, RNA in situ) PMID:17306790; (embryonic stage 14, in situ reporter) PMID:18430414; 6 more
- Mp20 (Muscle protein 20): (embryonic stage 15, RNA in situ) PMID:20708593
- mspo (M-spondin): (embryonic stage 15, RNA in situ) PMID:20708593
- Pax (Paxillin): (embryonic stage 15, RNA in situ) PMID:20708593
- vg (vestigial): (embryonic stage 16, immunohistochemistry) PMID:18987343; (embryonic stage 13, immunohistochemistry) PMID:18987343; 2 more

Further genes annotated to more specific terms (6):
caps Ip6k ko mtSSB Nep4 NetA

Structure: muscle cell of dorsal acute muscle 1
Any muscle cell (FBbt:00005074) that is part of some dorsal acute muscle 1 (FBbt:00059130).
Identifier: FBbt:00110221
Synonyms: DA1 muscle cell
Parent terms: is a dorsal acute muscle cell; is a larval internal muscle cell; part of dorsal acute muscle 1
Child terms with annotated genes: muscle cell of mesothoracic dorsal acute muscle 1 (1); muscle cell of A1-7 dorsal acute muscle 1 (7)
